ZNF524 (zinc finger protein 524)
Homo sapiens, ChEA3 tissue library, breast

Content: genes co-expressed with the factor in samples of this tissue

Co-expressed genes (300):
JOSD2 FAM174C ZNF787 STK11 FAM89B FBXW5 CPTP ZNF865 SIRT6 SLC33A2 NR1H2 TSSC4 FPGS TSR3 PGLS ZNF358 FASTK FBXL15 DGCR6L RNPEPL1 FKBP8 UBXN6 ZNF205 PWWP2B TMEM129
SCAND1 CSNK1G2 TP53I13 FIZ1 SSBP4 WDR18 ARL6IP4 BTBD2 COMTD1 PHPT1 MAP2K2 ZBTB45 TLE5 SCAF1 MZT2B MCRIP1 NUDT18 METTL26 IRF2BP1 LYPLA2 C1orf122 SLC75A1 MBD3 TPRA1 DOHH
SLC25A1 FAM234A NR2F6 TAF6L ANTKMT MPG SCRN2 VPS51 COPE GIPC1 ZNF219 FZR1 ZNF784 INAFM1 ZFPL1 TMEM238 PTOV1 SSNA1 TSPO LHPP NDUFB7 ECSIT NELFB CTXN1 SDHAF1
ARF5 PIAS4 ATP5F1D NME3 CCDC61 RFNG SF3A2 BBLN SH3GL1 ABHD17A ZNF628 DNAJC4 LRP3 OXLD1 TMEM250 STX10 HES4 HSPBP1 PICK1 DPP7 MLST8 AKT1S1 DAPK3 ZNF580 CCDC106
PIGQ R3HCC1 NAT14 SNAPC2 B4GALT2 STUB1 ZNF581 TBL3 AGAP3 MED16 ENDOG RPL18 CHPF B3GAT3 ATP13A2 ENKD1 PGAP6 CUEDC2 ZNF444 RPUSD1 ZNHIT2 GPAA1 CTBP1 MEX3D ARMC5
EPN1 GNA11 POLRMT MCRIP2 MRPL23 WBP1 HMG20B ARSA ZNF593 SGTA CDC42EP5 TSC22D4 SHARPIN NOSIP PPP2R1A WDR24 AURKAIP1 HRAS GSK3A STRN4 ZNF672 SIX5 TRABD GPS1 ZNF775
RNH1 CTDSP1 BCAT2 NT5C MED25 MIIP MVD TMUB1 MAP3K11 UBTD1 ISOC2 ZNF282 FBXW9 ACTR1B SCAP DEXI TRMT2A MGAT4B BRMS1 TMEM102 ATG4D MXD4 PFKL PCYT2 ARHGDIA
MVB12A TMEM259 PKP3 AGTRAP PRRG2 ALKBH7 PRSS8 TPGS1 TAB1 ZNF837 ENTPD6 CHMP6 NAA80 CRB3 NOC4L CENPB PCBP4 MPND ELMO3 PPP1R37 PPP1R12C ROGDI TBC1D10B FAAP100 PIP5K1C
DNAL4 SLC2A4RG SLC25A10 ZNF768 VWA1 SDF4 DNAJB2 NLRX1 LMF2 PTDSS2 VEGFB MRPS26 LZTS2 TMEM160 UNC45A FBXW4 EEFSEC PIM3 FUOM RAB40C MAP1S TMEM147 PAK4 GFER GPR137
DVL1 NPDC1 NUCB1 CHCHD10 MRPL12 SPATA2L CD151 NFKBIL1 ARVCF SHKBP1 RBCK1 MYPOP BCL7C SPNS1 MIF RPL29 ZNF653 ZFTRAF1 PHLDA3 ZNF777 SARS2 BCL3 ERF SLC38A10 ZNF668
PSKH1 STK25 RABL6 DUS1L PYCARD DPM3 PTMS EML3 TRADD PTGES2 BAX PRR7 NUBP2 ZNF579 UNC93B1 CITED4 FBXL19 NAGLU AMDHD2 SLC66A2 PAXX CAMSAP3 NDUFV1 BOK RBM42
DDX49 ALDH16A1 SAMD1 PEX10 INO80E SMPD2 CAPN1 MZT2A SIGIRR OGFR IRF3 KPTN CCDC71 ZNF213 RHOT2 ZNF316 YIF1A PNKP SBNO2 XAB2 MRPL55 FLOT2 RUSF1 MRPL41 SEPTIN9
